# Anatomical abnormatilies of kidney and ureters

Organism: Homo sapiens
Source: Enrichr library PheWeb 2019
Set type: genes mapped to variants associated with a trait
Resource: http://pheweb.sph.umich.edu/

Genes (14):
- AC091801.1
- CNTLN (centlein)
- CTAGE1 (cutaneous T cell lymphoma-associated antigen 1)
- DNMT1 (DNA methyltransferase 1)
- GEMIN8 (gem nuclear organelle associated protein 8)
- HIGD1C (HIG1 hypoxia inducible domain family member 1C)
- IRX1 (iroquois homeobox 1)
- LETMD1 (LETM1 domain containing 1)
- MAP3K1 (mitogen-activated protein kinase kinase kinase 1)
- PLG (plasminogen)
- SGO1 (shugoshin 1)
- SLC30A10 (solute carrier family 30 member 10)
- USP24 (ubiquitin specific peptidase 24)
- ZNRF2 (zinc and ring finger 2)
